establishment of mitotic spindle orientation (GO:0000132)
Caenorhabditis elegans, WormEnrichr library GO Biological Process 2018

Set type: genes annotated to a Gene Ontology biological process

Genes (45):
bar-1, cdc-42, ced-1, ced-10, ced-12, ced-5, ced-6, ced-7, dnc-1, dnc-2, dsh-2, egl-20, gad-1, gpa-16, gpb-1, gsk-3, hmp-2, hmr-1, let-99, lis-1, mig-14, mig-5, mls-2, mom-2, mom-5,
npp-1, npp-11, npp-13, npp-3, npp-4, nud-2, ooc-3, par-2, par-3, par-5, sax-7, skr-2, src-1, tba-1, tba-2, tba-6, tba-9, wrm-1, Y19D2B.1, ZK1127.4
